Organism: Mus musculus
Source: Alliance of Genome Resources disease annotations
Evidence codes: IEA electronic annotation

Associated genes (1):
- Cntn2 (contactin 2): implicated via orthology, IEA based on CNTN2 (Hsa)

Disease: familial adult myoclonic epilepsy 5
A familial adult myoclonic epilepsy characterized by onset of seizures in adolescence, followed by the development of cortical myoclonic tremor that has material basis in homozygous or compound heterozygous mutation in the CNTN2 gene on chromosome 1q32.1.
Identifier: DOID:0111691
Synonyms: early-onset epilepsy 5 with or without developmental delay; FAME5; familial cortical myoclonic tremor and epilepsy 5; familial cortical myoclonic tremor with epilepsy 5; FCMTE5
Parent terms: is a autosomal recessive disease; is a familial adult myoclonic epilepsy
